Organism: Homo sapiens
Source: Gene Ontology annotations
Aspect: biological process
Evidence codes: IBA biological aspect of ancestor; IDA direct assay; IEA electronic annotation; IMP mutant phenotype; ISS sequence or structural similarity

Genes annotated directly (5):
- AZU1 (azurocidin 1): involved in, IDA PMID:15879141
- CCR2 (C-C motif chemokine receptor 2): involved in, ISS; IEA
- JAML (junction adhesion molecule like): involved in, IMP PMID:18948633; IBA
- PECAM1 (platelet and endothelial cell adhesion molecule 1): involved in, IMP (part of cellular response to amyloid-beta) PMID:11078691
- SIRPA (signal regulatory protein alpha): involved in, ISS (part of cellular response to interleukin-1; part of cellular response to type II interferon)

GO term: monocyte extravasation
The migration of a monocyte from the blood vessels into the surrounding tissue.
Identifier: GO:0035696
Parent terms: is a cellular extravasation; is a mononuclear cell migration; is a myeloid leukocyte migration
